microRNA set: GO0010165 response to x ray
Species: Homo sapiens
Database: miEAA, miRWalk GO mature

microRNAs (74):
hsa-miR-302a-3p hsa-miR-1245a hsa-miR-380-5p hsa-miR-30d-5p hsa-let-7b hsa-miR-106b-5p hsa-miR-132-3p hsa-miR-195-5p hsa-miR-302c-3p hsa-miR-192-5p hsa-miR-374b-5p hsa-miR-20a-5p hsa-miR-183-5p hsa-miR-19a-3p hsa-miR-296-3p hsa-miR-424-5p hsa-miR-125b-5p hsa-miR-93-5p hsa-let-7b-5p hsa-miR-34b-3p hsa-miR-521 hsa-miR-17-5p hsa-miR-193a-5p hsa-miR-1285-3p hsa-miR-215-5p
hsa-miR-449a hsa-miR-221-3p hsa-miR-16-5p hsa-miR-16-1-3p hsa-miR-124-3p hsa-miR-125a-5p hsa-miR-222-3p hsa-miR-205-5p hsa-miR-10b-5p hsa-miR-214-3p hsa-miR-605-5p hsa-miR-302b-3p hsa-miR-19b-1-5p hsa-miR-186-5p hsa-miR-122-5p hsa-miR-15a-5p hsa-miR-425-5p hsa-miR-25-3p hsa-miR-504-5p hsa-miR-34a-5p hsa-miR-128-3p hsa-miR-454-3p hsa-miR-92a-3p hsa-miR-30a-5p hsa-miR-27a-3p
hsa-miR-320a-3p hsa-miR-9-5p hsa-miR-193b-3p hsa-miR-15b-5p hsa-miR-101-3p hsa-miR-503-5p hsa-miR-150-5p hsa-miR-1-3p hsa-miR-335-5p hsa-miR-146a-5p hsa-miR-365a-3p hsa-miR-324-5p hsa-miR-26b-5p hsa-miR-296-5p hsa-miR-21-5p hsa-miR-196a-5p hsa-miR-485-5p hsa-let-7f-5p hsa-miR-608 hsa-miR-338-3p hsa-miR-520b-3p hsa-miR-155-5p hsa-miR-203a-3p hsa-miR-612
